# PMC2930673__F2

Organism: Homo sapiens
Source: Harmonizome dataset PFOCR Pathway Figure Associations 2024
Set type: pathway
Association: protein-pathway associations extracted from figures in published literature
Measurement: association by literature curation

Transport of heme synthesis intermediates and heme in metazoans (Pathway Figure Optical Character Recognition, )

Genes (7):
ABCB6 ABCG2 BACH1 CPOX FECH PPOX SLC25A38

Study: PMC2930673
Link: https://pfocr.wikipathways.org/figures/PMC2930673__F2.html
